# positive regulation of GTPase activity (GO:0043547)

Organism: Mus musculus
Source: miEAA, GO Annotations indirect mature

microRNAs (180):
mmu-let-7b-5p, mmu-miR-103-3p, mmu-miR-10a-5p, mmu-miR-10b-5p, mmu-miR-1187, mmu-miR-1192, mmu-miR-1195, mmu-miR-1198-5p, mmu-miR-122-5p, mmu-miR-124-3p, mmu-miR-125b-2-3p, mmu-miR-126a-5p, mmu-miR-128-3p, mmu-miR-129-1-3p, mmu-miR-129-2-3p, mmu-miR-129-5p, mmu-miR-1298-5p, mmu-miR-133a-3p, mmu-miR-134-5p, mmu-miR-136-5p, mmu-miR-137-3p, mmu-miR-140-5p, mmu-miR-141-3p, mmu-miR-142a-5p, mmu-miR-146a-5p,
mmu-miR-149-5p, mmu-miR-150-5p, mmu-miR-153-3p, mmu-miR-154-5p, mmu-miR-155-5p, mmu-miR-15a-5p, mmu-miR-16-5p, mmu-miR-17-5p, mmu-miR-181a-5p, mmu-miR-183-5p, mmu-miR-185-5p, mmu-miR-1894-5p, mmu-miR-1896, mmu-miR-190a-5p, mmu-miR-1927, mmu-miR-1942, mmu-miR-1954, mmu-miR-1960, mmu-miR-1971, mmu-miR-1981-5p, mmu-miR-19b-3p, mmu-miR-1a-3p, mmu-miR-1b-5p, mmu-miR-200a-3p, mmu-miR-202-3p,
mmu-miR-205-5p, mmu-miR-214-3p, mmu-miR-223-3p, mmu-miR-224-5p, mmu-miR-24-3p, mmu-miR-26a-5p, mmu-miR-27a-3p, mmu-miR-27b-3p, mmu-miR-290a-5p, mmu-miR-292a-5p, mmu-miR-297a-5p, mmu-miR-297b-5p, mmu-miR-297c-5p, mmu-miR-298-5p, mmu-miR-29a-3p, mmu-miR-29b-3p, mmu-miR-29c-3p, mmu-miR-301b-3p, mmu-miR-3069-5p, mmu-miR-3084-3p, mmu-miR-3086-3p, mmu-miR-3087-3p, mmu-miR-3089-3p, mmu-miR-3089-5p, mmu-miR-30d-5p,
mmu-miR-30e-5p, mmu-miR-31-5p, mmu-miR-3105-3p, mmu-miR-3106-5p, mmu-miR-3110-5p, mmu-miR-323-3p, mmu-miR-324-3p, mmu-miR-329-3p, mmu-miR-33-5p, mmu-miR-339-5p, mmu-miR-340-5p, mmu-miR-342-3p, mmu-miR-344-3p, mmu-miR-344d-3p, mmu-miR-344e-3p, mmu-miR-3470a, mmu-miR-3470b, mmu-miR-3471, mmu-miR-3473a, mmu-miR-3473c, mmu-miR-3474, mmu-miR-34a-5p, mmu-miR-34b-5p, mmu-miR-34c-5p, mmu-miR-362-3p,
mmu-miR-362-5p, mmu-miR-369-3p, mmu-miR-374b-5p, mmu-miR-377-3p, mmu-miR-3967, mmu-miR-3968, mmu-miR-409-3p, mmu-miR-410-3p, mmu-miR-425-5p, mmu-miR-448-3p, mmu-miR-449a-5p, mmu-miR-449b, mmu-miR-449c-5p, mmu-miR-450b-5p, mmu-miR-466a-5p, mmu-miR-466b-3p, mmu-miR-466c-3p, mmu-miR-466d-5p, mmu-miR-466e-5p, mmu-miR-466f-3p, mmu-miR-466i-3p, mmu-miR-466i-5p, mmu-miR-466k, mmu-miR-466l-5p, mmu-miR-466m-3p,
mmu-miR-466n-5p, mmu-miR-466o-3p, mmu-miR-466p-3p, mmu-miR-466p-5p, mmu-miR-466q, mmu-miR-467f, mmu-miR-491-5p, mmu-miR-495-3p, mmu-miR-5098, mmu-miR-5100, mmu-miR-5101, mmu-miR-5107-5p, mmu-miR-511-3p, mmu-miR-511-5p, mmu-miR-5121, mmu-miR-5125, mmu-miR-5127, mmu-miR-5129-5p, mmu-miR-5135, mmu-miR-532-5p, mmu-miR-541-5p, mmu-miR-544-5p, mmu-miR-551b-3p, mmu-miR-6365, mmu-miR-6420,
mmu-miR-664-3p, mmu-miR-665-3p, mmu-miR-669c-3p, mmu-miR-669d-5p, mmu-miR-669f-3p, mmu-miR-669i, mmu-miR-669j, mmu-miR-669n, mmu-miR-673-5p, mmu-miR-679-5p, mmu-miR-692, mmu-miR-703, mmu-miR-706, mmu-miR-7073-3p, mmu-miR-709, mmu-miR-713, mmu-miR-741-3p, mmu-miR-743a-3p, mmu-miR-743b-3p, mmu-miR-758-3p, mmu-miR-761, mmu-miR-7b-5p, mmu-miR-804, mmu-miR-878-5p, mmu-miR-882,
mmu-miR-883a-3p, mmu-miR-883a-5p, mmu-miR-883b-3p, mmu-miR-9-5p, mmu-miR-92a-3p
